Organism: Drosophila melanogaster
Source: Gene Ontology annotations
Aspect: biological process
Evidence codes: IMP mutant phenotype

Genes annotated directly (2):
- brn (brainiac): involved in, IMP PMID:9012507
- egh (egghead): involved in, IMP PMID:9012507

GO term: maintenance of polarity of follicular epithelium
The maintenance of an established polarized follicular epithelial sheet.
Identifier: GO:0042248
Parent terms: is a establishment or maintenance of polarity of follicular epithelium
